# Panhypogammaglobulinemia

Organism: Homo sapiens
Source: Human Phenotype Ontology gene annotations

A reduction in the circulating levels of all the major classes of immunoglobulin. is characterized by profound decreases in all classes of immunoglobulin with an absence of circulating B lymphocytes.

Genes with this phenotype in their diseases (28):
- TARS1 (threonyl-tRNA synthetase 1): Trichothiodystrophy (ORPHA:33364, occasional)
- DCLRE1C (DNA cross-link repair 1C): severe combined immunodeficiency due to DCLRE1C deficiency (OMIM:602450)
- GTF2H5 (general transcription factor IIH subunit 5): Trichothiodystrophy (ORPHA:33364, occasional)
- SKIC2 (SKI2 subunit of superkiller complex): Trichohepatoenteric syndrome (ORPHA:84064, frequent)
- IGHM (immunoglobulin heavy constant mu): autosomal recessive agammaglobulinemia 1 (OMIM:601495, 7/7)
- RFX5 (regulatory factor X5): Immunodeficiency by defective expression of MHC class II (ORPHA:572, occasional)
- JAK3 (Janus kinase 3): T-B+ severe combined immunodeficiency due to JAK3 deficiency (OMIM:600802, 2/2)
- IL21R (interleukin 21 receptor): cryptosporidiosis-chronic cholangitis-liver disease syndrome (OMIM:615207, 1/1)
- CARS1 (cysteinyl-tRNA synthetase 1): Trichothiodystrophy (ORPHA:33364, occasional)
- BTK (Bruton tyrosine kinase): isolated growth hormone deficiency type III (OMIM:307200, 3/4)
- PIK3R1 (phosphoinositide-3-kinase regulatory subunit 1): agammaglobulinemia 7, autosomal recessive (OMIM:615214, 1/1)
- RFXAP (regulatory factor X associated protein): Immunodeficiency by defective expression of MHC class II (ORPHA:572, occasional)
- RAG1 (recombination activating 1): severe combined immunodeficiency, autosomal recessive, T cell-negative, B cell-negative, NK cell-positive (OMIM:601457)
- SKIC3 (SKI3 subunit of superkiller complex): Trichohepatoenteric syndrome (ORPHA:84064, frequent)
- AARS1 (alanyl-tRNA synthetase 1): Trichothiodystrophy (ORPHA:33364, occasional)
- ERCC2 (ERCC excision repair 2, TFIIH core complex helicase subunit): Trichothiodystrophy (ORPHA:33364, occasional)
- RFXANK (regulatory factor X associated ankyrin containing protein): Immunodeficiency by defective expression of MHC class II (ORPHA:572, occasional)
- MPLKIP (M-phase specific PLK1 interacting protein): Trichothiodystrophy (ORPHA:33364, occasional)
- DBR1 (debranching RNA lariats 1): Trichothiodystrophy (ORPHA:33364, occasional)
- SP110 (SP110 nuclear body protein): Hepatic veno-occlusive disease-immunodeficiency syndrome (ORPHA:79124, very frequent)
- RNF113A (ring finger protein 113A): Trichothiodystrophy (ORPHA:33364, occasional)
- PTCRA (pre T cell antigen receptor alpha): immunodeficiency 126, susceptibility to (OMIM:620931, 1/1)
- IRF4 (interferon regulatory factor 4): immunodeficiency 131 (OMIM:621097, 3/3)
- ERCC3 (ERCC excision repair 3, TFIIH core complex helicase subunit): Trichothiodystrophy (ORPHA:33364, occasional)
- RAG2 (recombination activating 2): severe combined immunodeficiency, autosomal recessive, T cell-negative, B cell-negative, NK cell-positive (OMIM:601457)
- CIITA (class II major histocompatibility complex transactivator): Immunodeficiency by defective expression of MHC class II (ORPHA:572, occasional); MHC class II deficiency (OMIM:209920)
- ZAP70 (zeta chain of T cell receptor associated protein kinase 70): combined immunodeficiency due to ZAP70 deficiency (OMIM:269840)
- GTF2E2 (general transcription factor IIE subunit 2): Trichothiodystrophy (ORPHA:33364, occasional)

Identifier: HP:0003139
Synonyms: Panhypogammaglobulinaemia; Panypogammaglobulinemia
Parent terms: is a Decreased circulating immunoglobulin concentration
